Relations of Homo sapiens CPNE5 in MSigDB transcription factor motif sets, through Pathway Commons

CPNE5 has its expression controlled by E2F1; MAX; MYC; PAX4.